Glaucoma 3, Primary Infantile, B
Rattus norvegicus, Rat Genome Database disease ontology annotations

Identifier: DOID:9007147
Synonyms: GLC3B; GLC3, TYPE B; Primary congenital glaucoma type 3B; Primary congenital glaucoma type B
Parent terms: is a primary congenital glaucoma; is a glaucoma
Evidence codes: ISO sequence orthology

Genes annotated directly (3):
- Ltbp2 (latent transforming growth factor beta binding protein 2): ISO from CTD; ISO from ClinVar PMID:17576681
- Cyp1b1 (cytochrome P450, family 1, subfamily b, polypeptide 1): ISO from CTD; ISO from ClinVar PMID:10655546
- Tek (TEK receptor tyrosine kinase): ISO from CTD
